ADP biosynthetic process
Gallus gallus, Gene Ontology annotations

The chemical reactions and pathways resulting in the formation of ADP, adenosine 5'-diphosphate.

Identifier: GO:0006172
Synonyms: ADP anabolism; ADP biosynthesis; ADP formation; ADP synthesis
Parent terms: is a purine ribonucleotide biosynthetic process; is a purine ribonucleoside diphosphate biosynthetic process; is a ADP metabolic process
Aspect: biological process
Evidence codes: IBA biological aspect of ancestor; IEA electronic annotation

Genes annotated directly (4):
- AK1 (adenylate kinase 1): involved in, IEA
- AK2 (adenylate kinase 2): involved in, IEA; IBA
- AK3 (adenylate kinase 3): involved in, IEA
- AK4 (adenylate kinase 4): involved in, IEA
